# Elf1

Organism: Mus musculus
Source: miEAA, miRTarBase mature

microRNAs (23):
- mmu-miR-290a-5p
- mmu-miR-3064-5p
- mmu-miR-150-5p
- mmu-miR-3110-5p
- mmu-miR-3085-3p
- mmu-miR-302a-3p
- mmu-miR-3087-3p
- mmu-miR-105
- mmu-miR-302d-3p
- mmu-miR-5127
- mmu-miR-412-3p
- mmu-miR-1195
- mmu-miR-3089-5p
- mmu-miR-1983
- mmu-miR-295-3p
- mmu-miR-1194
- mmu-miR-292a-5p
- mmu-miR-302b-3p
- mmu-miR-346-5p
- mmu-miR-5125
- mmu-miR-3470b
- mmu-miR-291a-3p
- mmu-miR-294-3p
